# fibrinogen complex

Organism: Gallus gallus
Source: Gene Ontology annotations
Aspect: cellular component
Evidence codes: IBA biological aspect of ancestor; IDA direct assay; IEA electronic annotation; IMP mutant phenotype

A highly soluble, elongated protein complex found in blood plasma and involved in clot formation. It is converted into fibrin monomer by the action of thrombin. In the mouse, fibrinogen is a hexamer, 46 nm long and 9 nm maximal diameter, containing two sets of nonidentical chains (alpha, beta, and gamma) linked together by disulfide bonds.

Genes annotated directly (3):
- FGA (fibrinogen alpha chain): part of, IMP PMID:11601975; IEA; IBA
- FGB (fibrinogen beta chain): part of, IDA PMID:11601975; IEA; IBA
- FGL1B (fibrinogen like 1B): part of, IBA

Genes annotated directly: part of, IEA (4):
- FGG (fibrinogen gamma chain)
- FN1 (fibronectin 1)
- SERPINF2 (serpin family F member 2)
- THBS1 (thrombospondin 1)

Identifier: GO:0005577
Synonyms: fibrinogen
Parent terms: is a extracellular protein-containing complex
